GO term: nuclear migration along microtubule
Species: Macaca mulatta
Database: Gene Ontology annotations
Description: The directed movement of the nucleus along microtubules within the cell, mediated by motor proteins.
Identifier: GO:0030473
Synonyms: microtubule cytoskeleton-dependent nuclear positioning; microtubule cytoskeleton-dependent nucleus positioning; microtubule-dependent nuclear positioning; microtubule-dependent nucleus positioning; microtubule-mediated nuclear migration; nuclear migration, microtubule-mediated
Parent terms: is a nuclear migration; is a organelle transport along microtubule
Child terms with annotated genes: nucleokinesis involved in cell motility in cerebral cortex radial glia guided migration (2)
Aspect: biological process
Evidence codes: IBA biological aspect of ancestor

Genes annotated directly: involved in, IBA (4):
- TMEM201 (transmembrane protein 201)
- ACTR1B (actin related protein 1B)
- DCTN2 (dynactin subunit 2)
- ACTR1A (actin related protein 1A)

Further genes annotated to more specific terms (2):
SUN2, SUN1
